NCI-H524
Homo sapiens, Harmonizome dataset GDSC Cell Line Gene Expression Profiles

Set type: cell line
Association: gene-cell line associations by differential expression of gene across cell lines
Measurement: gene expression by microarray

High expression (491):
SNTB1 SIPA1L3 CAMK2B TIMM50 KIAA1614 CACNA1F ATP2B3 SUZ12P1 SLC1A7 SLC25A22 DYM UBE2O ACLY FAM234B GPS1 ENTR1 DOC2A EYA2 CEP131 TMEM97 HERC2 TAF1C NCAN RNPS1 LAS1L
NUP188 OLIG2 ATP2B2 CRABP1 POM121L9P MAP3K15 NOP56 UNC13A USP18 SLC17A7 QTRT1 SPTBN4 HACL2 ZC3H7B NAT9 DBF4B PRRG3 RAB26 SULT4A1 TIMM44 MTA1 ZNF611 ZMYM3 SYP PDE4C
SSTR2 RRP9 TUBA4A ADAM11 ECE2 LINC02249 ATRX CAMKV NEUROD1 FAN1 PGF ZNF500 SLC22A17 EXOSC2 TUBGCP5 ABCB7 PLCH2 CEP152 GAA USP36 MYOZ3 PIP5K1C MYOD1 KATNIP ACKR1
FN3K ANGEL1 ASIC1 DUS1L CHST8 ROBO2 ALMS1 LMTK1 CDC14A SNTG2 ZNF276 TTI1 CCIN ARSF TNNC2 BSN PODXL2 ARHGEF9 ZNF160 GABBR2 YLPM1 FKBP3 SLC6A11 ATP8B1 SUGP1
PDE2A NRL TMEM163 TSR1 SSBP3 KLC1 VEZT TBP REC8 KATNB1 PDCL FANCC NEUROD2 CLCN4 CD163 MGC12488 TSR2 RYR2 PDIA5 SIX6 NOL12 SLC35E1 GALR3 ASPSCR1 HAUS5
KLHL29 CHRD GABRA5 SUGP2 FKSG49 NHLH1 NF1 SNCB PGS1 LOC202181 SCLY ARHGEF4 ERH MAP2K7 SH3GL2 CCKBR CDKAL1 NFKBIB RNF123 CHRNA1 MKS1 KIF1A HPCA NGB UBE2G2
E2F1 KPTN HIRIP3 BTBD7 HAUS2 ANKRD55 DKC1 DOLPP1 PDHA1 NPR2 NUBPL TSPAN9 ANKH GOT2 KLK14 RPAP1 CLSPN TCEAL2 POLR2I IGSF9B ABCA5 FBXW12 PTDSS2 PIN1 PCBP4
CACNA1B NANOG HDAC6 CBS EDA TBL3 ZNF271P RPL3L SLC34A1 GSE1 SLC26A10P GAPDHS GRIN1 TCAP LMO1 CACNA2D2 NONO SLC19A1 STXBP5L MSI1 LRRC37A LMNB2 ZNF573 GADD45GIP1 GCM2
ILF3 NOL8 PKD1 HOXD3 GTF3C1 MAP1B WDR62 CDK10 ECSIT DNAJA4 ACTC1 XPO6 MAPK8IP1 MBTD1 APBB1 RBM10 CCDC40 ABCC8 BLMH ZNF609 ANAPC2 ANK1 DMXL2 NHLH2 PPAT
GCK ZNF688 KCNQ2 TOP3B CDHR1 DNAI2 SCUBE3 KCNJ4 SIGLEC7 SLC8A2 NUP85 TRIM9 DOHH COL9A1 GPHN MTHFD1 RUNX1T1 SRY KLHL24 KCTD2 POLA1 APBA2 DPF1 MARCO COQ8B
YEATS2 GPM6A DROSHA XRCC2 FLCN CKB MPP2 CECR7 BDKRB2 ERAL1 GFRA3 MRPL12 PARP6 CPLX3 OLFM1 ZNF324 KIAA1661 FBXO24 FSD1 SLC25A14 ASIC4 TAS2R4 PRKX USP22 PNMA3
SOX1 SETD6 TAOK1 SCN3B GRM2 DNAJC17 SH3GL3 INSM1 PFKFB1 KCNJ6 ELP6 PRDM13 KCNC2 RALGAPA1 MAGI2 NKX2-1 CORO2B AKAP8L GGA3 ADAMTS20 SDS TSPOAP1 TMX1 SLIT1 DLK1
L2HGDH GPRASP3 GTF2H3 GREB1L KLHL28 TNPO2 DLL3 SAFB KRT32 MAST1 MKRN3 TBX6 SLC25A36 ARMC7 MYO7A LUC7L3 SPPL2B USP10 USP2 CYP3A43 HBQ1 MGC2889 MAP3K13 MMP26 FBL
LHX2 CYTH1 RDH5 PRL GRM4 GMFB MEPE HEY2 ANP32A ORC6 LTBP4 PLA2G4B CHST1 DNAH17 SSX2IP CRB1 HBA1 MED25 KCNS1 PARP2 SNRNP70 FUT5 CDH15 ALX4 DUSP9
ATP1A3 LHX3 MYH11 SCAPER DCTN2 ARRB2 NECAB2 GNL3L GNB3 MCM2 PAK5 TNNT2 FCN3 PACS2 BFAR H4C2 FAM106A ADARB1 NALF2 MED9 CC2D1A EEF1G FAABTP PRR11 MYT1L
TP53I11 CADM3 GNAO1 RUVBL1 GUCY2D ADAT1 GYPB COPG2IT1 MAP6D1 DZIP3 MAML3 AANAT NPPA PAICS NCOR2 CADPS NLK PNLIP COMMD1 CMTM8 OGFOD1 MYT1 SYNGR4 ACYP1 IFNA21
HDGFL3 POLE2 APOBEC2 VARS1 CDH22 STC1 LAMC3 ITGA7 SRSF2 RAB3A ZNF345 PPFIA3 TUBG1 POLR1B NAP1L3 SLN LOC399491 CEP295 ZKSCAN7 USP11 HBA2 MT3 RBM4 AKT2 ACSL6
LATS1 PTMS TMOD2 ZNF529 CHODL YJU2 POLR3F REPS1 NPDC1 CLDN11 NEFM LDB3 PLPPR4 SNTA1 PLA2G3 DBT MAST3 HCG18 E4F1 YJU2B GALR2 TTN SGTA BRD3 SYN3
MAPK12 POLQ SARS2 SACS MASP2 PI4KA CHD4 SERGEF SYNPO2 CYP2C9 ZNF287 BIRC5 SPICE1 MDN1 LPL CD8A LY6G6E TTC19 SCAMP5 L3MBTL1 KCNA2 ATP2A1 AGAP1 NFATC2IP UPF3B
RNF20 SV2C SLC6A3 NRXN2 PIEZO2 TLE6 CCR6 SLC6A13 TAS2R14 CDH18 ALDH1A2 PRG4 ZNF177 NUP93 ADGRB2 ABHD14A

Low expression (187):
ISOC2, MRPL24, LAMTOR2, RNF170, VPS26A, WDR45B, UFC1, THAP1, TRIM5, ECD, GHITM, ECHS1, UBC, CLIC1, WAPL, TNFRSF14, ABRAXAS2, SYPL1, CCT6B, KIN, SHOC2, FIS1, SLC25A28, CDC42SE1, USO1,
NFKB2, CSNK1D, ARPC2, BCL3, COMMD3, PSMD9, SEMA3C, SMAD3, ZFP36, H2BC7, DEDD, MYH14, RHOG, RPP30, LASP1, HPS6, MPC2, LGALS1, RAB22A, CD164, TUT7, S100A10, EEIG1, PAOX, TOLLIP,
RPP38, GNG3, VPS54, CNOT2, PRKAG1, GOLPH3L, PLK2, GFPT1, FAM149B1, HADHB, MRPS16, RBM7, ERBIN, PRPF18, STX4, MSRB2, BCL2A1, ORAI3, RAB1A, GADD45B, CASP4, ANXA11, WDR1, STAT6, HP1BP3,
POLD4, ANXA7, ELOVL1, TAX1BP3, NEK7, IFITM2, COQ10B, SHLD2, DDAH2, TIMM23, RHOC, CSGALNACT2, WIPF2, IRF2, PCGF1, UFD1, SHC1, TMED7, SFT2D2, UBE2H, ZFP36L1, KCMF1, VAMP8, TMEM109, EIF4EBP2,
CYRIB, RWDD2A, TNFSF9, PAFAH1B2, DUSP11, ADK, FOS, IL7, ST13, SIPA1, NR1H2, SMARCAL1, NQO2, GNG5, ADA, LIMS2, TNFSF10, ATP6V0E1, MICU1, PPP1R11, NRBF2, NCSTN, TIAL1, BCL10, YME1L1,
HIVEP2, PCBP1, PPP2R3B, CCDC90B, GTPBP4, RIC8A, BLZF1, POGK, EHBP1L1, NFKBIE, ISG15, ERCC6, CASP8, ITGAE, PSMC2, NMI, UFL1, ABI1, DCLRE1A, VPS52, RRAS, BIRC2, GSTK1, GABARAP, TMEM184C,
TMEM131, HLA-DPA1, LINS1, SNX3, SCUBE2, GATA4, TXNDC9, WNT5A, CNN2, ACADSB, H2BC6, ARFGAP3, HBP1, SCP2, TM9SF3, ETF1, NEUROD4, NAA80, SAA4, PLP1, BACH1, H2AC11, YAF2, ARPC4, PEX2,
UBE2G1, ETFB, BMP8B, APOL3, CAV1, HCG4, LMO7, TRIM38, TMED5, HTR1F, FN3KRP, FSTL3
